Curated Gene Ontology annotations of one organism
Evidence codes: EXP inferred from experiment; IDA direct assay

venom-mediated inhibition of high voltage-gated calcium channel activity (biological process, GO:0044475)
- P49268 (Mu-cyrtautoxin-As1a): involved in, IDA in interaction with taxon 1049656 PMID:23473802

venom-mediated inhibition of low voltage-gated calcium channel activity (biological process, GO:0044476)
- P49268: involved in, IDA in interaction with taxon 1049656 PMID:23473802

venom-mediated inhibition of voltage-gated potassium channel activity (biological process, GO:0044562)
- P49268: NOT involved in, IDA PMID:23473802

venom-mediated inhibition of voltage-gated sodium channel activity (biological process, GO:0044493)
- P49268: involved in, IDA in interaction with taxon 1049656 PMID:23473802

venom-mediated perturbation of transmission of nerve impulse (biological process, GO:0044487)
- P49268: involved in, IDA in interaction with taxon 50557 PMID:23473802

extracellular region (cellular component, GO:0005576)
- P49267 (U1-cyrtautoxin-As1a): located in, EXP PMID:1440641
- P49268: located in, IDA PMID:1440641
- P49269 (U1-cyrtautoxin-As1b): located in, EXP PMID:1440641
- P49270 (U1-cyrtautoxin-As1c): located in, EXP PMID:1440641
- P49272 (U1-cyrtautoxin-As1d): located in, EXP PMID:1440641

Organism: Apomastus schlingeri
